nuclear outer membrane
Sus scrofa, Gene Ontology annotations

The outer, i.e. cytoplasm-facing, lipid bilayer of the nuclear envelope; continuous with the endoplasmic reticulum of the cell and sometimes studded with ribosomes.

Identifier: GO:0005640
Synonyms: nucleus outer envelope; perinuclear membrane
Parent terms: is a nuclear membrane; is a organelle outer membrane; part of nuclear outer membrane-endoplasmic reticulum membrane network
Aspect: cellular component
Evidence codes: IBA biological aspect of ancestor; IEA electronic annotation

Genes annotated directly (5):
- A0A5G2QZ41: is active in, IBA
- CLMN (calmin): is active in, IBA
- KASH5 (KASH domain containing 5): is active in, IBA | located in, IEA
- SYNE3 (spectrin repeat containing nuclear envelope family member 3): is active in, IBA | located in, IEA
- SYNE4 (spectrin repeat containing nuclear envelope family member 4): is active in, IBA | located in, IEA

Genes annotated directly: located in, IEA (16):
- DMPK (DM1 protein kinase)
- A0A5G2R996
- SYNE2 (spectrin repeat containing nuclear envelope protein 2)
- EMD (emerin)
- DHCR7 (7-dehydrocholesterol reductase)
- RETSAT (retinol saturase)
- PTGS2 (prostaglandin-endoperoxide synthase 2)
- PSEN1 (presenilin 1)
- ITPRIP (inositol 1,4,5-trisphosphate receptor interacting protein)
- LTC4S (leukotriene C4 synthase)
- SIGMAR1 (sigma non-opioid intracellular receptor 1)
- GHRHR (growth hormone releasing hormone receptor)
- NAV3 (neuron navigator 3)
- TMEM53 (transmembrane protein 53)
- BOK (BCL2 family apoptosis regulator BOK)
- SLC22A3 (solute carrier family 22 member 3)
